Pathway: Atorvastatin ADME
Species: Rattus norvegicus
Database: Reactome, Enrichment Map gene sets
Identifier: 10187117
Note: members projected from human orthologs

Genes (14):
Abcb1, Abcc2, Cyp3a18, Cyp3a2, Cyp3a23-3a1, Cyp3a62, Cyp3a9, Pon1, Pon3, Slco1b2, Slco2b1, Ugt1a2, Ugt1a3, Ugt1a5
